Organism: Homo sapiens
Source: ChEA3 tissue library, endocrine glands
Content: genes co-expressed with the factor in samples of this tissue

Co-expressed genes (300):
ZNF554 FAUP1 CRLF2 DMC1 ZNF141 GTF2IRD2 CNR2 LHFPL5 HUNK ZNF419 NANOG MDS2 CDHR4 TTC7B LRRN4CL KRT42P POU2AF1 FAM76A OLA1P3 MPLKIP CENPK MAGEB10 CDRT4 ZNF382 PTPN2
PEX26 RPGRIP1L AGBL5 IGFL4 AP1S3 VPS53 TSPAN10 RP11-267J23.1 RP11-58E21.1 DTWD2 CHST9 AL645728.1 RASGRP3 ST20 FTH1P8 ZNF568 TMC2 CCDC125 PLEKHH2 ST18 RPS26P3 GLB1L3 TMEM78 CTC-451P13.1 AC005251.3
AL023806.1 CTD-2245F17.3 CCDC144BP GTF2IP7 RPL3P2 TBX4 ZNF286B ADH7 SLC13A4 AC005154.7 PNMA2 TBR1 SEC14L5 LRRC37A5P TNFRSF10A MTND4LP30 SLC11A1 XKR9 RPS3AP5 SEZ6 RPL7P47 ZNF506 ZNF3 RP11-44D5.1 SLC25A16
TCEANC2 RSRC1 ZNF716 CHST12 OR6V1 POM121L7P ABCC6 AC144530.1 RPL10P15 C2CD3 ADAM29 RP11-76N22.1 RRN3P3 C5orf63 RP11-108M11.3 ODAD3 AC079199.2 SERPINA10 LSP1P3 AC114783.1 FPR2 SURF2 HSP90AB2P AC023449.2 C2orf68
RP5-1063M23.3 LAIR1 DNAJC19P4 KRT126P AC006499.4 RP11-500K19.2 HRG MTND6P4 MTND1P24 TTI2 CTC-523E23.9 DCDC1 RP11-90P16.2 PIH1D2 WBP1LP10 ZNF793 RP11-134K1.2 LLNLF-136C3.1 RPL23P11 OR2A41P RP11-10A14.8 GS1-164F24.1 AC128677.3 DEFB119 MTCO2P29
BRWD1P2 OR7E106P RP11-510M2.4 RP11-210L7.1 NMTRQ-TTG12-1 OR10J2P VN1R104P C12orf60 RP11-496B10.1 RPL23AP76 RP11-124D2.1 USP17L10 CTD-2522B17.8 LIPT1 RP11-349F21.1 RP11-499O7.4 SMIM12P1 DRAXIN RP11-19H6.1 SALL4P5 RP11-11N6.1 RP11-73E17.3 RP11-535E8.2 AC004386.3 ZFP82
KRTAP22-1 RP11-1008M1.1 RP3-492P14.2 AC005040.3 RP11-395E19.4 RP1-107N3.2 AC079987.2 RP11-463C14.1 ATP6V0E1P3 CRYGC AC006499.1 ECM1P1 DRC8 VN1R32P AC110620.1 CARS1P2 OR7D2 IKZF3 RP11-226F19.1 CTD-2526A2.5 RBMY2AP RBMY2CP RBMY2DP USP9YP32 USP9YP7
RP11-1252D15.1 RP11-127H13.1 ELOBP3 CTC-422A18.1 RP11-1396O13.14 KB-1980E6.2 AC137527.2 CIMIP4 RPL15P2 RP11-23J9.3 OR13Z2P CPLX4 CTB-56J15.1 RP1-72E17.2 RP11-393I23.3 RP11-31H5.1 RP11-72I2.1 AC011998.2 RP11-335L23.2 NDUFB2P1 RP11-68I18.2 MEMO1P3 RPL23AP63 MED14P1 RBPJP7
RPL39P6 RP11-443B9.1 C4orf36 COX6CP12 AC004022.7 RP11-19P22.7 RP11-146D12.6 RP11-327I22.3 RP11-368M16.8 PDILT VWA8P1 CTC-788C1.2 BPIFB1 MED28P6 MTND2P3 ZNF736P11Y RP11-37O16.8 RP11-179D22.1 KRTAP12-3 KB-1907C4.2 AC011233.2 MTATP6P7 CYP4A27P TMEM236 AC002127.2
RPL36P20 AC006499.3 RP11-1081K18.1 SLC60A2P1 DEFB128 RP5-1193P9.4 RP11-134N8.2 TRMT112P5 LL22NC03-102D1.16 ZNF227 SLC66A2P1 SSU72L6 ERCC4 PRR20A PRR20B PRR20D PRR20E RPS15AP34 RP11-160N1.11 OR2BH1P RP11-311H10.7 RPL12P36 FABP5P15 RP11-97N10.1 RP1-48J14.1
RP11-98F19.1 PRPS1P1 OR2T3 CCNYL3 NCOR1P2 RP11-204E4.4 RP5-998N21.3 SUZ12P1 ALDH7A1P4 RBMX2P4 RPL12P46 BSNDP1 RP4-710L4.2 AC007967.3 POM121L13P RP11-810F22.1 UBL5P4 AC006499.2 OR4T1P CTC-461H2.2 COX6B1P7 DEFB107B MTCYBP31 CYCSP30 OR9P1P
AC063979.1 CTD-2127O16.2 OR2AS2P SNRPGP13 RP11-517A5.6 RP11-864G5.7 OR51C1 TP53TG3GP RP11-196G18.1 POTEKP RP11-486M3.3 ZCCHC13 RP11-268P4.2 RP11-492M19.3 RP11-684B20.1 MRPS21P7 IGLVVI-25-1 VN1R25P HMGN1P33 CH17-219N22.1 MTND6P16 ELP6 RP11-752P2.1 SLC20A1P2 MRPL32P1

Transcription factor: ZNF564 (zinc finger protein 564)
